Organism: Drosophila melanogaster
Source: FlyBase phenotype annotations (phenotypic class, or the anatomical structure affected)

Genes whose perturbation gives this phenotype (1):
- Tre1 (Trapped in endoderm 1): Tre1<attP> PMID:38096817; Tre1<attP> (somatic clone) PMID:38096817

Phenotype: adult astrocyte-like glial cell
Neuropil associated glial cell of the adult central nervous system that has a dendritic morphology and elaborates inside the associated synaptic neuropil (Awasaki et al., 2008). Their nuclei are found at synaptic neuropil surfaces and they extend branched filiform or lamelliform processes that pervade the neuropil (Hartenstein, 2011).
Identifier: FBbt:00047841
Synonyms: adult ALG; adult astrocyte; adult astrocyte-like neuropil associated glial cell; adult astrocytic glia; adult dendritic neuropil associated glial cell; adult reticular neuropil associated glial cell
Parent terms: is a adult neuropil glial cell; is a astrocyte-like glial cell
Child terms with annotated genes: adult central brain astrocyte-like glial cell (1)
